# Warburg Sjo Fledelius syndrome

Organism: Homo sapiens
Source: Comparative Toxicogenomics Database

Marker or mechanism genes (4):
- TBC1D20 (TBC1 domain family member 20): OMIM 615663
- RAB3GAP1 (RAB3 GTPase activating protein catalytic subunit 1): OMIM 600118
- RAB18 (RAB18, member RAS oncogene family): OMIM 614222
- RAB3GAP2 (RAB3 GTPase activating non-catalytic protein subunit 2): OMIM 614225

Identifier: MESH:C536681
